Rahnella aceris: curated Gene Ontology annotations
Source: UniProt-GOA
Evidence codes: ISS sequence or structural similarity

periplasmic space (cellular component, GO:0042597)
- aphA (Class B acid phosphatase): located in, ISS
